# Pyruvate dehydrogenase phosphatase deficiency

Organism: Homo sapiens
Source: Enrichr library Rare Diseases GeneRIF ARCHS4 Predictions
Set type: genes associated with a disease
Resource: https://www.ncbi.nlm.nih.gov/gene/about-generif

Genes (200):
EREG, ANPEP, MYD88, RASAL3, MAPKAPK3, SIPA1, HLA-A, PRKCD, EFHD2, ACSL5, MYO1G, SASH3, ARHGAP4, APOBR, HK3, ALOX5, VASP, SLC25A5, SLC7A7, TNFSF13, PRDX3, EHBP1L1, HCCS, HLA-DPB1, SECTM1,
NOD2, RHOA, HLA-H, ELF4, LGALS9, OAZ1, TAP1, PPP1R18, CCR1, FGR, AP5B1, ARHGAP27, SH3BP1, DOCK2, STAT6, FERMT3, NCF4, GLIPR2, CSK, CD74, CSF2RB, WIPF1, TPM3, SELPLG, SDHB,
PTK2B, HCK, COTL1, LILRB2, SLC15A3, GRB2, SYNGR2, PLBD1, RGS14, PLCB2, CPOX, CFP, ANXA11, CD300LB, THEMIS2, ARPC2, OR51B2, CEACAM3, LSP1, SIGLEC14, HLA-DRB1, AKAP12, ARHGAP9, CYBB, NADK,
BTNL8, ADAM8, MPEG1, NRROS, CASP1, NBEAL2, CD1D, CYBA, PILRA, LCP1, HLA-B, DOK3, LYN, FPR1, PLEKHO2, XRCC6, EVI2B, ARPC4, PLEK, LILRA1, IRF5, CYB5B, NCF1, NCF1B, C19orf38,
PSMB10, HLA-E, ARHGAP30, ACTR3, DENND1C, ITPRID2, SQOR, HCLS1, XXBAC-BPG246D15.9, CCDC88B, TRIM25, TLR2, MGAT1, RHOG, ITGAX, HLA-DMB, AC018755.18, ABTB1, PIK3R5, SHKBP1, MYO1F, FMNL1, IFI30, PRDX1, SYK,
CALHM2, ARRB2, IL17RA, OSCAR, CD37, MPP7, APBB1IP, PPM1M, RIN3, BTK, SIGLEC5, SPI1, CORO1A, ARL14EPL, IFNGR2, TCIRG1, ITGAM, NCF1C, PRR13, WNT16, TDP2, MSRB1, MAN2B1, KITLG, STXBP2,
NFAM1, WAS, ARHGAP45, IL10RB, GPA33, LAPTM5, C5AR1, PARVG, GMIP, CYTH4, NCF2, ADGRE5, CAPG, VSIR, ZDHHC18, RAC2, RPS6KA1, DPEP2, MOB3A, RASGRP4, CTSS, GRK6, LRRC25, ATP5PB, PSTPIP1,
LILRB3, TNFRSF14, HLA-DQB1, TNFRSF1B, CD14, HLA-C, SIGLEC9, ICAM3, TBXAS1, TFEB, CD53, GRK2, AGTRAP, SH3KBP1, SDHD, TWF2, RASSF5, PRMT2IP, PTAFR, SIRPB1, ARAP1, NCKAP1L, PIK3CD, ARPC1B, GPSM3
